Hypoplastic Left Heart Syndrome 2
Rattus norvegicus, Rat Genome Database disease ontology annotations

Identifier: DOID:9005839
Synonyms: HLHS2
Parent terms: is a hypoplastic left heart syndrome
Evidence codes: ISO sequence orthology

Genes annotated directly (1):
- Nkx2-5 (NK2 homeobox 5): ISO from OMIM; ISO from ClinVar PMID:10587520
